PRKRIP1
Homo sapiens, miEAA, NPInter precursor

microRNAs (3):
- hsa-mir-148b
- hsa-mir-150
- hsa-mir-148a
